Gene set: Interpeduncular nucleus
Species: Mus musculus
Database: Enrichr library Allen Brain Atlas
Set type: genes expressed above or below the brain average in a brain structure
Resource: http://www.brain-map.org/

Up-regulated or higher (301):
Lyz1, Ntrk1, Pde6a, Adamtsl1, Mafk, Sms, C4ORF51, Serping1, Sell, Pate2, Atm, Suv39h2, Cdc42ep5, Slc33a1, Pabpc4l, Cxcl12, Foxa1, Fign, Chrm5, Fcgrt, Lad1, Ddc, Ptger4, Prr5, Prdm9,
Calr3, Alkbh3, Htr1a, Pbx3, Rgn, Tmlhe, Slc6a3, Ccl19, Panx3, Deptor, Wfdc1, Or52d1, Grn, Cd209b, Palld, Adh4, Ca3, Rnf152, Dppa4, Vapb, Btc, VN1R4, P2rx2, Pnpla2, Irx2,
Mgp, Dph2, Slc15a3, Rtp2, Hhat, Pold2, Slc6a12, Stard10, Chrna5, Slc67a1, Art5, Cp, Ears2, Gabrp, Slc16a5, Cd69, Aspn, Rnase9, Mrc1, Ldb2, Colec12, Aqp4, C1qtnf6, Anxa4, Zbp1,
Ggn, Il5, CSHL1, Ccn2, Fbln1, Abcc9, Irx1, Btk, Ushbp1, Cryba2, Gpr19, Cacybp, Cxcl10, Clec12a, Pkd1l2, Stab1, Arid1b, Tnip3, Aldoc, Trappc5, Fgfr4, Slc25a24, Slc17a8, Il36b, Igfbp3,
Myocd, Mpped2, Bcan, Crispld2, Wwp2, Fhl5, Tacr3, Lep, Nupr1, Ythdf2, Dnase1l3, Slc24a1, Cfb, Cpa5, Edem1, Slc6a1, Slc6a13, Dnaaf5, Gsc2, Btg4, Myoc, Nme5, Slc22a13, Aldh16a1, Galm,
Chrdl1, Caps2, Wtip, Lamb2, Tph2, Crb1, Flt3l, Vtn, Serpina11, Vim, S100a6, Dpt, Gtf3c2, Ephx3, Agmo, Il1rl1, Efemp1, Hpx, Fcer2a, ZNF567, Gls, Epcam, Map7d3, Grb7, C11ORF86,
Cd74, Pkd1l1, Nfatc2ip, Gfap, Lrp1b, Bet1, Smoc1, Cish, Cdca7, C1d, Med8, C21ORF62, Mettl22, Tslp, Tex11, Nek5, Noxa1, Cst11, Cdk15, Itgb5, Itih5, Rfx7, Tmem185b, Il1rn, Tspan8,
Tbc1d8b, Dcn, Ascl2, Nkain4, Fhit, Rtn4ip1, Gys2, MMP23B, Ints8, Snrpd2, Or52h1, Haus6, Elmo1, Sntg2, Nlrc4, Cldn22, Dab2, Tfpi, Zg16, Pax7, Snx6, Shroom1, Stc1, Daam2, Nhlh1,
Zkscan17, Myl9, Itgam, Tmem79, Dcstamp, Ninj2, Gch1, Crtc3, A1bg, Fgf3, Lman1l, Slc7a11, C1qb, Gpx6, Rest, Hgd, Cdk20, Fcer1g, Il13ra2, Lipt1, Mustn1, Clcc1, Avpr1a, Slc2a4, Heca,
Slc25a13, Ppp1r3d, Or4q3, Matn1, Cnih3, Vdr, Slc25a43, Opn1mw, Slitrk6, Ghrl, Bgn, Crip1, SULT1C3, Cenpq, Tmem219, Sdc2, Nedd9, Exosc10, Lrrc18, Dok2, Bmx, Ildr1, Emilin2, Insl6, Slc22a6,
Amigo3, Vrk2, Rnase4, Elf2, Upk1b, Acrbp, Dnlz, Fzd2, Pah, Cnn1, Notch4, Pitx2, Pgc, Nsun3, Cdh23, Pax3, Mylk, Egfr, Fgd5, Marveld1, Igf2, Vps18, C3ORF67, Hacd4, Chtf18,
Mypn, Mospd1, Aldh1a1, Gpr55, Gpr142, Sardh, Dennd2b, Ahctf1, Gjd4, Gpr22, Asb15, Dcc, F2, Pde3a, Myom3, Slfnl1, Cxcl14, Crebzf, Spmap2l, Ghrhr, LOC102723899, Tmem168, Egflam, Aadac, Timp1,
Srd5a1

Down-regulated or lower (300):
Abce1, Abo, Acox2, Acr, Acss1, Adam21, Adipor1, Aloxe3, Ambra1, Angel1, Ankrd26, Ankrd45, Ankrd9, Ap1s2, Ap4s1, Apex1, Arf4, Por, ATP5J2-PTCD1, Atp9a, Bcl2l15, Bola3, Borcs8, Bpifc, Bud23,
C11ORF68, C11ORF94, C15ORF52, C16ORF74, C1ORF210, C2ORF54, C3ORF62, C5ORF15, C9ORF114, Ca7, Ccdc12, Ccdc9, Cdc42se2, Cdk8, Cenpk, Cep152, Cfap100, Cfap184, Cndp2, Cntrob, Crebbp, Crkl, Crls1, Crtc1, Cse1l,
Ctr9, Cwc27, Dars2, Dctn6, Dcun1d3, Ddhd2, Ddx21, Ddx28, Ddx46, Ddx52, Ddx59, Dffb, Dhx57, Dipk1b, Dnase2b, Drc5, Duox1, Dzip1l, Eda2r, Ehd1, Eif1ax, Eif5b, Entrep2, Etv1, Exoc3l,
Fabp1, Fam124a, Fbxl14, Fbxl20, Fbxo7, Fbxw10, Fcer1a, Fcgbp, Fcrl1, Fgd1, Fgd4, Fgf9, Flt4, Galk2, Gapdhs, Gdpd1, Gga2, Git1, Gna12, Gnb1, Gnrh1, Gpbp1l1, Gpr39, Gpr63, Grap,
Gypc, Harbi1, Heatr3, Hebp1, Helz, Hexd, Hhipl1, Hnrnpa2b1, Hnrnpm, Hpgds, Hrh3, Ift20, Ighmbp2, Il18rap, Ing4, Insm1, Irag2, Irak3, Irs2, Itpa, Iws1, Kcna3, Kcns2, Kctd15, Rbp2,
Kif26a, Klk8, Larp4b, Limk1, Lmtk2, Lpcat2, Lrp12, Lrrc1, Lyar, Magi3, Mapk15, Mcl1, Mdga2, Mecom, Med9, Mettl1, Mettl4, Mllt10, Mmp13, Mnat1, Msc, Msrb3, Mtdh, Mtif3, Mtmr3,
Naa40, Nat10, Neil2, Nek3, Nkapl, Nol8, Npm2, Npvf, Nqo2, Nt5c, Nudt13, Nup50, Nxt1, Oas3, Odad2, Or52j3, Or5ar1, Paqr9, Pask, Pck2, Pdcd10, Pdss2, Pebp4, Pfkfb1, Phf13,
Phip, Phospho1, Phrf1, Pi16, Piga, Piwil2, Plekha8, Plxna1, Pnck, Poldip3, Polr2e, Ppdpf, Ppil4, Ppp1r3g, Ppp2r2d, Pramel13, Prdm15, Prelid3a, Prkdc, Prss36, Psca, Ptpn23, Pyroxd1, Qtrt1, Rab38,
Rab39b, Rab4b, Rabgef1, Raly, Rap1gap2, Rbm12, Rbm28, Rbm41, Rbmx, Rdm1, Rev1, Rev3l, Ripk1, Rnf146, Rnf24, Robo3, Rp1, Rprd2, Rraga, Rsl24d1, Rtbdn, S100a14, Sap30l, Scamp2, Scube2,
Sdhaf2, Sec23ip, Sephs2, Septin9, Sertad1, Sf3b5, Sgo1, Shld2, Sirt7, Slc10a5, Slc12a9, Slc25a14, Gda, Slc25a16, Slc29a4, Slc43a3, Slc45a4, Slc66a2, Slco5a1, Sowahd, Spin4, Spire2, Sra1, Srl, Srsf9, St3gal2,
Stac, Stag3, Stk35, Svip, Sytl1, Tacc3, Tada3, Taf1c, Tbc1d22b, Tcp1, Thoc2, Thoc7, Thsd7a, Tmco6, Tmem102, Tmem71, Tnfaip8l2, Tnfrsf13b, Top1mt, Treh, Trpa1, Tut4, Twf1, Ube3d, Ube4b,
Vegfc, Vgll3, Vwc2, Wars2, Wdr35, Wwc2, Yju2b, Zbtb33, Zbtb8a, Zfp287, Zfp319, Zfp322a, Zfp335, Zfp507, Zfp512b, Zfp553, Zfp775, Zfp92, Zfp93, Zic3, Zmynd10, ZNF236, ZNF646, Sp2
